Organism: Candidozyma auris
Source: Gene Ontology annotations
Aspect: biological process
Evidence codes: IEA electronic annotation

Genes annotated directly (1):
- B9J08_000434: acts upstream of or within, IEA

GO term: mitochondrial ATP transmembrane transport
The process in which ATP is transported across a mitochondrial membrane, into or out of the mitochondrion.
Identifier: GO:1990544
Parent terms: is a ATP transport; is a purine-containing compound transmembrane transport; is a nucleotide transmembrane transport
